# Lower limb amyotrophy

Organism: Homo sapiens
Source: Human Phenotype Ontology gene annotations

Muscular atrophy affecting the lower limb.

Genes with this phenotype in their diseases (38):
- ADSS1 (adenylosuccinate synthase 1): Adenylosuccinate synthetase-like 1-related distal myopathy (ORPHA:482601, frequent)
- AIMP1 (aminoacyl tRNA synthetase complex interacting multifunctional protein 1): leukodystrophy, hypomyelinating, 3 (OMIM:260600, 6/7)
- ANO5 (anoctamin 5): Anoctamin-5-related limb-girdle muscular dystrophy R12 (ORPHA:206549, frequent)
- ARSI (arylsulfatase family member I): Autosomal recessive spastic paraplegia type 66 (ORPHA:401815, frequent)
- ATAD3A (ATPase family AAA domain containing 3A): Ocular anomalies-axonal neuropathy-developmental delay syndrome (ORPHA:496790, frequent)
- BICD2 (BICD cargo adaptor 2): autosomal dominant childhood-onset proximal spinal muscular atrophy with contractures (OMIM:615290, 13/18)
- COQ7 (coenzyme Q7, hydroxylase): autosomal recessive distal hereditary motor neuronopathy 9 (OMIM:620402, 5/6)
- CYP7B1 (cytochrome P450 family 7 subfamily B member 1): Autosomal recessive spastic paraplegia type 5A (ORPHA:100986, frequent); hereditary spastic paraplegia 5A (OMIM:270800, 6/16)
- FARS2 (phenylalanyl-tRNA synthetase 2, mitochondrial): hereditary spastic paraplegia 77 (OMIM:617046, 1/4); Autosomal recessive spastic paraplegia type 77 (ORPHA:466722, frequent)
- FBXO38 (F-box protein 38): neuronopathy, distal hereditary motor, type 2D (OMIM:615575)
- FITM2 (fat storage inducing transmembrane protein 2): Siddiqi syndrome (OMIM:618635)
- GNE (glucosamine (UDP-N-acetyl)-2-epimerase/N-acetylmannosamine kinase): GNE myopathy (ORPHA:602, occasional)
- HK1 (hexokinase 1): Charcot-Marie-Tooth disease type 4G (ORPHA:99953, frequent)
- HMGCR (3-hydroxy-3-methylglutaryl-CoA reductase): muscular dystrophy, limb-girdle, autosomal recessive 28 (OMIM:620375, 3/3)
- HYCC1 (hyccin PI4KA lipid kinase complex subunit 1): leukodystrophy, hypomyelinating, 5 (OMIM:610532, 9/10)
- INPP4A (inositol polyphosphate-4-phosphatase type I A): neurodevelopmental disorder with growth impairment, quadriparesis, and poor or absent speech (OMIM:621354, 13/13)
- KAT6A (lysine acetyltransferase 6A): autosomal dominant intellectual disability-craniofacial anomalies-cardiac defects syndrome (OMIM:616268, 4/5)
- KIF1A (kinesin family member 1A): spastic paraplegia 30A, autosomal dominant (OMIM:610357, frequent)
- KY (kyphoscoliosis peptidase): Kyphoscoliosis-lateral tongue atrophy-hereditary spastic paraplegia syndrome (ORPHA:496689, frequent)
- LAMP2 (lysosome associated membrane protein 2): Danon disease (OMIM:300257, 1/2)
- LMNA (lamin A/C): Emery-Dreifuss muscular dystrophy 2, autosomal dominant (OMIM:181350, 7/41)
- MFN2 (mitofusin 2): Charcot-Marie-Tooth disease, axonal, autosomal recessive, type 2a2b; (OMIM:617087, 3/3)
- MORC2 (MORC family CW-type zinc finger 2): Autosomal dominant Charcot-Marie-Tooth disease type 2Z (ORPHA:466768, very frequent)
- MTRFR (mitochondrial translation release factor in rescue): hereditary spastic paraplegia 55 (OMIM:615035, 2/2)
- MYPN (myopalladin): Cap myopathy (ORPHA:171881, occasional)
- NDRG1 (N-myc downstream regulated 1): Charcot-Marie-Tooth disease type 4D (ORPHA:99950, frequent)
- NEFH (neurofilament heavy chain): Charcot-Marie-Tooth disease axonal type 2CC (OMIM:616924, 4/4)
- NEFL (neurofilament light chain): Charcot-Marie-Tooth disease dominant intermediate G (OMIM:617882, 1/6)
- NEXMIF (neurite extension and migration factor): X-linked intellectual disability, Cantagrel type (OMIM:300912, 1/7)
- PDXK (pyridoxal kinase): neuropathy, hereditary motor and sensory, type VIc, with optic atrophy (OMIM:618511, 5/5)
- PLP1 (proteolipid protein 1): Pelizaeus-Merzbacher disease, connatal form (ORPHA:280210, very frequent)
- RTN2 (reticulon 2): Autosomal dominant spastic paraplegia type 12 (ORPHA:100993, frequent)
- SLC33A1 (solute carrier family 33 member 1): Autosomal dominant spastic paraplegia type 42 (ORPHA:171863, frequent)
- TFG (trafficking from ER to golgi regulator): hereditary spastic paraplegia 57 (OMIM:615658, 2/2)
- TPM2 (tropomyosin 2): Cap myopathy (ORPHA:171881, occasional)
- TPM3 (tropomyosin 3): Cap myopathy (ORPHA:171881, occasional)
- UBAP1 (ubiquitin associated protein 1): Autosomal dominant spastic paraplegia type 12 (ORPHA:100993, frequent)
- VWA1 (von Willebrand factor A domain containing 1): neuronopathy, distal hereditary motor, autosomal recessive 7 (OMIM:619216, 10/17)

Further genes annotated to more specific terms (58):
- AARS1 (alanyl-tRNA synthetase 1)
- ABCD3 (ATP binding cassette subfamily D member 3)
- AIFM1 (apoptosis inducing factor mitochondria associated 1)
- ALS2 (alsin Rho guanine nucleotide exchange factor ALS2)
- ARHGAP19 (Rho GTPase activating protein 19)
- ATL1 (atlastin GTPase 1)
- ATXN3 (ataxin 3)
- B4GALNT1 (beta-1,4-N-acetyl-galactosaminyltransferase 1)
- BAG3 (BAG cochaperone 3)
- BSCL2 (BSCL2 lipid droplet biogenesis associated, seipin)
- CADM3 (cell adhesion molecule 3)
- COL6A1 (collagen type VI alpha 1 chain)
- COX18 (cytochrome c oxidase assembly factor COX18)
- CPT1C (carnitine palmitoyltransferase 1C)
- CUL4B (cullin 4B)
- DARS2 (aspartyl-tRNA synthetase 2, mitochondrial)
- DNAJB2 (DnaJ heat shock protein family (Hsp40) member B2)
- DYSF (dysferlin)
- FBLN5 (fibulin 5)
- FGD4 (FYVE, RhoGEF and PH domain containing 4)
- FLNC (filamin C)
- FLRT1 (fibronectin leucine rich transmembrane protein 1)
- GIPC1 (GIPC PDZ domain containing family member 1)
- GJB1 (gap junction protein beta 1)
- GNB4 (G protein subunit beta 4)
- HINT1 (histidine triad nucleotide binding protein 1)
- HSPB1 (heat shock protein family B (small) member 1)
- HSPB3 (heat shock protein family B (small) member 3)
- INF2 (inverted formin 2)
- KDM5C (lysine demethylase 5C)
- KIF5A (kinesin family member 5A)
- KLC2 (kinesin light chain 2)
- KRT14 (keratin 14)
- KRT5 (keratin 5)
- LRP12 (LDL receptor related protein 12)
- MAG (myelin associated glycoprotein)
- MME (membrane metalloendopeptidase)
- MPV17 (mitochondrial inner membrane protein MPV17)
- MT-TE (mitochondrially encoded tRNA glutamic acid)
- MUSK (muscle associated receptor tyrosine kinase)
- MYH7 (myosin heavy chain 7)
- NOTCH2NLC (notch 2 N-terminal like C)
- NUTM2B-AS1 (NUTM2B antisense RNA 1)
- PDK3 (pyruvate dehydrogenase kinase 3)
- PMP22 (peripheral myelin protein 22)
- PTRHD1 (peptidyl-tRNA hydrolase domain containing 1)
- RAB7A (RAB7A, member RAS oncogene family)
- RILPL1 (Rab interacting lysosomal protein like 1)
- RYR1 (ryanodine receptor 1)
- SCO2 (synthesis of cytochrome C oxidase 2)
- SLC12A6 (solute carrier family 12 member 6)
- SPG11 (SPG11 vesicle trafficking associated, spatacsin)
- SPTAN1 (spectrin alpha, non-erythrocytic 1)
- TCAP (titin-cap)
- TRPV4 (transient receptor potential cation channel subfamily V member 4)
- TTN (titin)
- WARS1 (tryptophanyl-tRNA synthetase 1)
- YY1 (YY1 transcription factor)

Identifier: HP:0007210
Parent terms: is a Skeletal muscle atrophy
Child terms with annotated genes: Distal lower limb amyotrophy (69)
